Organism: Homo sapiens
Source: miEAA, miRPathDB GO Biological process mature

microRNAs (74):
hsa-let-7a-5p, hsa-let-7b-5p, hsa-let-7c-3p, hsa-let-7c-5p, hsa-let-7g-3p, hsa-miR-101-3p, hsa-miR-125a-5p, hsa-miR-125b-5p, hsa-miR-126-3p, hsa-miR-128-3p, hsa-miR-130a-3p, hsa-miR-132-3p, hsa-miR-133b, hsa-miR-138-5p, hsa-miR-140-5p, hsa-miR-145-5p, hsa-miR-146a-5p, hsa-miR-148a-3p, hsa-miR-152-3p, hsa-miR-155-5p, hsa-miR-15a-5p, hsa-miR-15b-5p, hsa-miR-16-5p, hsa-miR-181a-5p, hsa-miR-181b-5p,
hsa-miR-182-5p, hsa-miR-185-5p, hsa-miR-195-5p, hsa-miR-196b-5p, hsa-miR-198, hsa-miR-199a-3p, hsa-miR-199a-5p, hsa-miR-19a-3p, hsa-miR-200a-3p, hsa-miR-200b-3p, hsa-miR-200c-3p, hsa-miR-203a-3p, hsa-miR-204-5p, hsa-miR-205-5p, hsa-miR-206, hsa-miR-21-5p, hsa-miR-214-3p, hsa-miR-22-3p, hsa-miR-224-5p, hsa-miR-24-3p, hsa-miR-26a-5p, hsa-miR-27a-3p, hsa-miR-29a-3p, hsa-miR-29b-3p, hsa-miR-302a-5p,
hsa-miR-3150a-3p, hsa-miR-3191-5p, hsa-miR-320c, hsa-miR-34a-5p, hsa-miR-34c-5p, hsa-miR-422a, hsa-miR-423-3p, hsa-miR-424-5p, hsa-miR-429, hsa-miR-451a, hsa-miR-452-5p, hsa-miR-4799-5p, hsa-miR-497-5p, hsa-miR-503-5p, hsa-miR-585-3p, hsa-miR-668-3p, hsa-miR-6763-5p, hsa-miR-6838-5p, hsa-miR-7-1-3p, hsa-miR-708-5p, hsa-miR-892b, hsa-miR-9-3p, hsa-miR-9-5p, hsa-miR-96-5p

microRNA set: positive regulation of kinase activity
